Organism: Homo sapiens
Source: Enrichr library lncHUB lncRNA Co-Expression
Set type: genes whose expression correlates most with the named gene across public RNA-seq samples
Resource: https://amp.pharm.mssm.edu/lnchub/

Genes (100):
- ACAD10 (acyl-CoA dehydrogenase family member 10)
- ACSM2A (acyl-CoA synthetase medium chain family member 2A)
- AMN (amnion associated transmembrane protein)
- ANKS3 (ankyrin repeat and sterile alpha motif domain containing 3)
- ARHGAP24 (Rho GTPase activating protein 24)
- BICC1 (BicC family RNA binding protein 1)
- BICDL1 (BICD family like cargo adaptor 1)
- BIN1 (bridging integrator 1)
- BIVM (basic, immunoglobulin-like variable motif containing)
- CCDC148 (coiled-coil domain containing 148)
- CCDC198 (coiled-coil domain containing 198)
- CDH6 (cadherin 6)
- CLCN5 (Cl-/H+ antiporter 5)
- CLIC4 (CLIC family member 4)
- CLTRN (collectrin, amino acid transport regulator)
- CNDP2 (carnosine dipeptidase 2)
- COQ9 (coenzyme Q9)
- CREB5 (cAMP responsive element binding protein 5)
- CTSC (cathepsin C)
- CYREN (cell cycle regulator of NHEJ)
- CYS1 (cystin 1)
- DYNC2LI1 (dynein cytoplasmic 2 light intermediate chain 1)
- EMX1 (empty spiracles homeobox 1)
- ENKD1 (enkurin domain containing 1)
- ENTREP2 (endosomal transmembrane epsin interactor 2)
- EPS8L2 (EPS8 signaling adaptor L2)
- EVC (EvC ciliary complex subunit 1)
- FAHD1 (FAH domain containing oxaloacetate decarboxylase 1)
- FLRT3 (fibronectin leucine rich transmembrane protein 3)
- FXYD2 (FXYD domain containing ion transport regulator 2)
- FXYD6-FXYD2 (FXYD6-FXYD2 readthrough)
- GALNT11 (polypeptide N-acetylgalactosaminyltransferase 11)
- GALNT14 (polypeptide N-acetylgalactosaminyltransferase 14)
- GGT1 (gamma-glutamyltransferase 1)
- GGTLC2 (gamma-glutamyltransferase light chain 2)
- GLIS2 (GLIS family zinc finger 2)
- GLYAT (glycine-N-acyltransferase)
- HCFC1R1 (host cell factor C1 regulator 1)
- HNF1B (HNF1 homeobox B)
- HOGA1 (4-hydroxy-2-oxoglutarate aldolase 1)
- HOXA3 (homeobox A3)
- HOXC10 (homeobox C10)
- HOXC11 (homeobox C11)
- HOXC6 (homeobox C6)
- HOXC9 (homeobox C9)
- IMPA2 (inositol monophosphatase 2)
- ITGB8 (integrin subunit beta 8)
- ITM2B (integral membrane protein 2B)
- KANSL1L (KAT8 regulatory NSL complex subunit 1 like)
- KCP (kielin cysteine rich BMP regulator)
- KIF12 (kinesin family member 12)
- LAMB1 (laminin subunit beta 1)
- LIAT1 (ligand of ATE1)
- LRRN4 (leucine rich repeat neuronal 4)
- LYG1 (lysozyme g1)
- METTL27 (methyltransferase like 27)
- MYOM3 (myomesin 3)
- NHERF4 (NHERF family PDZ scaffold protein 4)
- NIT2 (nitrilase family member 2)
- OCIAD2 (OCIA domain containing 2)
- OGDHL (oxoglutarate dehydrogenase L)
- PAPLN (papilin, proteoglycan like sulfated glycoprotein)
- PAX2 (paired box 2)
- PDF (peptide deformylase, mitochondrial)
- PDZK1 (PDZ domain containing 1)
- PDZK1IP1 (PDZK1 interacting protein 1)
- PKD2 (polycystin 2, transient receptor potential cation channel)
- PKHD1 (PKHD1 ciliary IPT domain containing fibrocystin/polyductin)
- PLEKHH2 (pleckstrin homology, MyTH4 and FERM domain containing H2)
- POU3F3 (POU class 3 homeobox 3)
- PPP2R3A (protein phosphatase 2 regulatory subunit B''alpha)
- PREPL (prolyl endopeptidase like)
- PTH2R (parathyroid hormone 2 receptor)
- RBPMS (RNA binding protein, mRNA processing factor)
- RSPH14 (radial spoke head 14 homolog)
- SEC14L6 (SEC14 like lipid binding 6)
- SHMT1 (serine hydroxymethyltransferase 1)
- SLC17A1 (solute carrier family 17 member 1)
- SLC22A2 (solute carrier family 22 member 2)
- SLC22A24 (solute carrier family 22 member 24)
- SLC22A5 (solute carrier family 22 member 5)
- SLC2A9 (solute carrier family 2 member 9)
- SLC3A1 (solute carrier family 3 member 1)
- SLCO4C1 (solute carrier organic anion transporter family member 4C1)
- SMTNL2 (smoothelin like 2)
- SNX29 (sorting nexin 29)
- SPMIP1 (sperm microtubule inner protein 1)
- SPTLC3 (serine palmitoyltransferase long chain base subunit 3)
- SULT1C4 (sulfotransferase family 1C member 4)
- TINAG (tubulointerstitial nephritis antigen)
- TMEM139 (transmembrane protein 139)
- TMEM140 (transmembrane protein 140)
- TNFRSF12A (TNF receptor superfamily member 12A)
- TNFSF12-TNFSF13 (TNFSF12-TNFSF13 readthrough)
- TNFSF13 (TNF superfamily member 13)
- TPK1 (thiamin pyrophosphokinase 1)
- TRABD2B (TraB domain containing 2B)
- TSPAN33 (tetraspanin 33)
- UGT2A3 (UDP glucuronosyltransferase family 2 member A3)
- WDR91 (WD repeat domain 91)

Gene set: HOXC-AS2
